# PMC4579349-supp 29.18.1915 Table S9.xlsx-DOWN MYC upperQ-Unnamed 0

Organism: Homo sapiens
Source: Enrichr library Rummagene signatures
Set type: gene sets mined from supplementary tables of open-access papers
Resource: https://rummagene.com/

Labelled down (23):
AGTRAP, BTBD7, CLIC5, DENND1A, FHL1, GALC, GNPNAT1, IQGAP2, IRF1, KLHL7, LRRC1, PCDH7, PCGF2, PIM2, PLXND1, RNPEPL1, SEMA4D, SIRT3, TMEM135, WTAP, ZC3H12C, ZCCHC8, ZFP90

Study: PMC4579349
